auto
Homo sapiens, Harmonizome dataset GeneRIF Biological Term Annotations

Set type: biological term
Association: gene-biological term associations from literature-supported statements describing functions of genes
Measurement: association by literature curation

Genes (7):
CD80, GFI1, IFN1@, IL2RA, PTK2B, TNF, TNFSF9
